Organism: Homo sapiens
Source: Probes & Drugs

Targets (8):
- ALDH1A1 (aldehyde dehydrogenase 1 family member A1): biochemical pActivity 5.65
- TSHR (thyroid stimulating hormone receptor): biochemical pActivity 4.4
- HPGD (15-hydroxyprostaglandin dehydrogenase): biochemical pActivity 5.8
- CASP1 (caspase 1): biochemical pActivity 6.1
- KDM4E (lysine demethylase 4E): biochemical pActivity 4.95
- MAPT (microtubule associated protein tau): biochemical pActivity 5.15
- HSD17B10 (hydroxysteroid 17-beta dehydrogenase 10): biochemical pActivity 4.6
- CASP7 (caspase 7): biochemical pActivity 6.0

Compound: PD227904
